# GAIT complex

Organism: Homo sapiens
Source: Harmonizome dataset CORUM Protein Complexes
Set type: protein complex
Association: protein-protein complex associations from curated complexes
Measurement: association by literature curation

A protein complex which mediates interferon-gamma-induced transcript-selective translation inhibition in inflammation processes. The complex binds to stem loop-containing GAIT elements in the 3'-UTR of diverse inflammatory mRNAs and suppresses their translation by blocking the recruitment of the 43S ribosomal complex to m7G cap-bound eIF4G. In humans it includes RPL13A, EPRS, SYNCRIP and GAPDH; mouse complexes lack SYNCRIP. (Gene Ontology, GO_0097452)

Genes (4):
EPRS1, GAPDH, RPL13A, SYNCRIP

Link: http://mips.helmholtz-muenchen.de/genre/proj/corum/complexdetails.html?id=5385
